microRNA set: AC020971.1
Species: Mus musculus
Database: miEAA, NPInter mature

microRNAs (10):
- mmu-miR-25-3p
- mmu-miR-378a-3p
- mmu-miR-367-3p
- mmu-miR-32-5p
- mmu-miR-423-3p
- mmu-miR-92b-3p
- mmu-miR-362-5p
- mmu-miR-363-3p
- mmu-miR-329-3p
- mmu-miR-92a-3p
